# inherited isolated adrenal insufficiency due to partial CYP11A1 deficiency

Organism: Homo sapiens
Source: GenCC gene-disease validity submissions

Genes (1):
- CYP11A1 (cytochrome P450 family 11 subfamily A member 1): supportive (autosomal recessive, Orphanet) PMID:21880796

Identifier: MONDO:0017337
